UTSCC87
Homo sapiens, Enrichr library Tissue Protein Expression from ProteomicsDB

Set type: proteins with high abundance in a cell line or tissue by mass spectrometry
Resource: https://www.proteomicsdb.org/

Genes (301):
CSNK1A1L, SOAT1, AAK1, SLC61A1, DDR1, SLC25A16, CERS5, EVC2, EPHB2, FGF21, UBXN10, TTLL1, TNK2, ZNF780A, ZNF100, PIGU, HLA-H, LINC00299, EPHB6, LRFN5, KIDINS220, JPH4, TYW2, XPO6, SHC4,
G6PC3, CERS3, CSNK1G3, SACK1H, RASGEF1C, SACK1A, GFI1, DOLPP1, OR52R1, HIF1A, ACVR1B, DZIP1L, HOXD9, TIRAP, SCD5, RNF145, YY2, CCNH, KCTD19, ELOVL7, AZI2, GFRAL, HAND2, IER2, DLX1,
THBD, TMEM161A, DCAF4, VGLL3, AZIN1, SHOX2, PCDH20, MST1R, ERV3-1, WEE1, SLC25A29, SFTA3, TRIM29, SNX24, TANK, SLC1A2, PCDHAC2, CCDC57, MICA, MSX1, SPZ1, ABL2, GAPVD1, TRAF7, SHD,
NPAS1, ZNF469, EPHB4, BMPR2, PKMYT1, HIPK2, TMEM218, ZXDC, TRIM67, SNAI3, SIK2, EIF2AK1, SLC39A13, CSNK1D, KIF16B, ACVR1, KCNT1, PNPLA5, FAR1, CACNG7, FRK, DUSP5, PCDH11Y, MYO3A, MAGEB1,
PRR14L, RIPK2, HEY1, ZMAT5, SLC7A5, HRCT1, MAPK11, MNAT1, MAP3K11, AXIN2, SHPRH, GRM1, CCDC24, TMEM147, ACVR2A, STK16, ZNRF4, SLC35B1, NCOR2, IL33R, CDK3, IKBKE, STEAP1, CCNB1IP1, ZNF124,
SLC35E1, UNC93B1, TGFBR1, PIGN, TEX10, EPHA1, MARK2, PAK4, NEBL, MAGEE2, PHLDB3, ACSM4, FADS2, ETV7, ZNF550, SCD, ZNF519, ETV5, SNAP91, GJA9, DPPA3, SACK1B, MAPK9, LIMK2, TRRAP,
KCNB1, MAP4K2, BMP2KL, SSX4, KCNMB3, MET, ZNF616, MBOAT2, TRDN, POLR2M, OAZ1, NIN, SLC16A2, CEACAM20, MAP4K3, HHAT, SLC1A3, PCDHGA2, PTTG3P, INTS11, MAP3K1, ETV4, KLHL20, LCE3D, SRD5A3,
ALG3, PAQR7, ZNF264, TNK1, UBE3B, CDH24, LINC00301, KCNN4, RBM6, KRT31, ITPRIPL1, OR5AC2, BTBD19, CCNQ, TNFRSF11A, HOXC4, TARBP1, ICMT, CCNJL, CITED4, PIGO, NPY5R, CDYL2, JAG2, SV2C,
PIP5KL1, TESK2, ZNF311, OR4K13, PDCD1, ZSCAN16, AURKA, NEMP2, PTDSS1, SLC35C1, ST6GALNAC3, GPR150, HERC2P3, CDKN3, CDK7, OR51Q1, PIAS4, FRY, PPP3R2, ZNF776, MMP28, EPHA7, AQP3, CCL17, TEC,
L3MBTL4, LRRC3, DDX11L8, JDP2, ABL1, STARD6, PCGF1, KLHL13, EPHA2, SBK2, DNAJC30, ZFP3, TRIM31, CXorf58, MT1M, MAP4K5, FIBCD1, ZNF347, OR5D14, BMP2K, TELO2, RNF180, GRK3, CPA5, MAPK8,
PPP1R3F, CASTOR3P, KLHL18, BEST4, APCDD1L, CNBD1, NAT9, ESPNL, DPY19L2P1, TSGA13, TAC1, ELOVL5, TTI1, ADCK5, FBXL17, OR4K17, MFSD6L, RCE1, CSNK1E, C12orf56, URB2, CSTL1, PTK6, TMEM39A, WDR53,
ULK3, DYDC2, ATR, GCNT2, SACK1D, TNFAIP1, GRK1, MBOAT1, PHLDA2, NR4A3, FANCI, ZNF367, CSNK1G1, SAMD11, C15orf61, EPHB3, NFKBIL1, EPHA4, TMEM164, LINC03042, BRAF, ALG12, FGFR2, FGFR3, STRA6,
ZFX
